Transcription factor: DUXA (double homeobox A)
Species: Homo sapiens
Database: ChEA3, Enrichr query co-occurrence library
Content: the 300 genes that most often appear with the factor in gene lists submitted for enrichment analysis

Co-occurring genes (298):
EGR1, MRPL36, FCAR, MELTF, CXCL10, DMBX1, NLRP12, DLEC1, GATA4, NR5A1, CCL5, TET1, TCF7L2, PLPPR3, NR4A2, CRX, ZIM3, HOOK2, ZNF471, RBFOX1, EFNA2, GP6, ZSCAN4, ARGFX, GLI2,
FGFR1, MYC, TBX3, HMGA2, FOS, ZNF793, ABCC9, BCL11A, VSTM4, SPIB, GLI3, GATA6, NFIA, LIN28A, LHFPL3, CNTN4, KCNA7, PDE4C, IRF1, CELSR1, RUNX1, POU5F1B, POU3F2, SDK2, SOX9,
C3, HHAT, PDE11A, PDE4DIP, FLT1, SLC34A2, RORA, ETV1, CPA4, YBX1, SLC2A3, RYR1, ONECUT1, CCBE1, ZNF578, MUC16, ZNF492, LRIG1, ZIC1, SHISA9, DMRT2, LMX1B, KANK4, ZYG11A, CCND2,
SLC6A2, FAT1, FOXG1, GCNT2, ZNF665, DPRX, NCOA3, MEIS2, MAFB, SOX2, CPAMD8, SOX5, DMD, ZNF423, ZNF486, WNT7B, NFATC1, LRP1B, CELF2, LOXL2, EPHA7, TINAGL1, MLXIPL, TEAD1, ITGAM,
AURKB, TRIM58, EGR3, ROBO2, ZNF716, APOL1, CHD6, SNAI1, SRSF10, IGF2BP3, CACNG8, PEG3, ZFP30, ZFP42, CDH23, PRDM1, KREMEN1, KLF5, PKHD1L1, ZEB1, RAX2, ZNF835, PTPRS, LMX1A, CCNA1,
KLF4, KLF17, USP29, HOOK3, NTM, MMP25, DPYSL2, CSMD3, TFAP2C, TFAP2A, SHOX, TPRX1, POU6F2, NCKAP5, ESRRG, ATF3, NEBL, LEF1, FZD9, MITF, LAIR1, NFIX, TCF12, ALX1, HOXB13,
ZIC2, EPHA3, SMOC2, TRMT9B, FOXF1, DHX15, THSD7B, CAMK1D, FMN1, ITIH5, ALX4, THBS1, PITX2, PAX5, PAX7, EPHA10, FBLIM1, TCF7L1, SOX6, ADAM12, SHANK2, NWD1, MYLK3, CNTN5, PCDHB16,
MEIS1, FADS1, ENOX1, ZIC5, MEFV, SNAI2, CDH2, TFAP2B, ZNF91, ZNF554, CCN2, CDH4, PRKCSH, FOXD3, PRAMEF12, CD36, EN2, FOXK1, DENND2A, FOXP1, HOXA5, EPS8L1, MAX, MACC1, PRUNE2,
RFX3, LCOR, TP73, MCAM, CDH19, STAT1, LAMC3, PRRG4, FAT4, FLG2, LHX8, PLPP3, LPAR1, NFIB, CUX2, MEF2A, HIF3A, SLC5A5, LRRC2, ZIC3, DGKB, OSER1, GSC, RYR2, GSDMC,
SOAT2, SMIM29, FOSL1, TMEM132B, ZNF814, ZNF208, ZNF320, ZNF99, FANCA, PTPRN2, ARID3A, SP100, PBX1, GATA3, LHX3, FOXA2, TMEM212, PCLO, KMT2C, MSX1, TEX101, SALL1, GCM1, SREBF1, GAS7,
TBX2, CDH18, CDH6, TBX1, TIPE1, RNF125, POLR2D, SLC22A5, MAB21L3, ARHGAP42, ZNF682, CACNA1B, DDR2, METTL21A, CD82, JUN, RELN, ARAP2, TEAD4, ST8SIA1, INMT, MMP23A, TRIM29, TBX20, SLITRK2,
GNPDA1, HOXB3, TLCD2, COL1A1, FOXC1, NR2F1, SYT15, RARG, POU5F1, MS4A1, PRXL2A, PGM5P2, CXCR4, GFI1, IQGAP2, TNS1, GBX2, EN1, SOX13, PFKFB3, VWA5B1, POU3F1, TRPV4
